Gene list: Lung v1-L2-Basophil/Mast 2
Species: Homo sapiens
Database: Enrichr library Azimuth 2023
Set type: marker genes of a cell type
Resource: https://azimuth.hubmapconsortium.org/

Genes (9):
- TPSAB1 (tryptase alpha/beta 1)
- TNFRSF9 (TNF receptor superfamily member 9)
- KDM6B (lysine demethylase 6B)
- SRGN (serglycin)
- GATA2 (GATA binding protein 2)
- ICAM1 (intercellular adhesion molecule 1)
- AREG (amphiregulin)
- CD69 (CD69 molecule)
- BIRC3 (baculoviral IAP repeat containing 3)
